microRNA set: catecholamine secretion (GO:0050432)
Species: Rattus norvegicus
Database: miEAA, GO Annotations indirect mature

microRNAs (1):
- rno-miR-132-3p
